Organism: Candida parapsilosis CDC317
Source: Gene Ontology annotations
Aspect: biological process
Evidence codes: IEA electronic annotation

Genes annotated directly (1):
- CDC28 (cyclin-dependent serine/threonine-protein kinase): acts upstream of or within, IEA

GO term: positive regulation of meiotic DNA double-strand break formation involved in reciprocal meiotic recombination
Any process that activates or increases the frequency, rate or extent of meiotic DNA double-strand break formation involved in reciprocal meiotic recombination.
Identifier: GO:1905263
Synonyms: up regulation of meiotic DNA double-strand break formation involved in reciprocal meiotic recombination; up-regulation of meiotic DNA double-strand break formation involved in reciprocal meiotic recombination; upregulation of meiotic DNA double-strand break formation involved in reciprocal meiotic recombination
Parent terms: is a positive regulation of meiotic DNA double-strand break formation; is a regulation of meiotic DNA double-strand break formation involved in reciprocal meiotic recombination
Regulates: positively regulates meiotic DNA double-strand break formation involved in reciprocal meiotic recombination
